# bile acid nuclear receptor activity

Organism: Canis lupus familiaris
Source: Gene Ontology annotations
Aspect: molecular function
Evidence codes: IEA electronic annotation

A nuclear receptor activity regulated by a bile acid binding and modulating the transcription of specific gene sets transcribed by RNA polymerase II.

Genes annotated directly (2):
- NR1H4 (nuclear receptor subfamily 1 group H member 4): enables, IEA
- VDR (vitamin D receptor): enables, IEA

Identifier: GO:0038186
Parent terms: is a nuclear receptor activity
